# Terminal pathway of complement

Organism: Homo sapiens
Source: Harmonizome dataset Reactome Pathways 2014
Set type: pathway

Genes (7):
C5, C6, C7, C8A, C8B, C8G, C9

Link: http://www.reactome.org/PathwayBrowser/#/R-HSA-166665
